Gene list: porphyria
Species: Homo sapiens
Database: Harmonizome dataset DISEASES Text-mining Gene-Disease Association Evidence Scores
Description: An inherited metabolic disorder that involves certain enzymes in the heme bio-synthetic pathway resulting in the overproduction and accumulation of the porphyrins. (Human Disease Ontology, DOID_13268)
Set type: disease
Association: gene-disease associations from automated text-mining of biomedical literature
Measurement: association by text-mining

Genes (149):
HMBS, FECH, UROD, PPOX, CPOX, UROS, ALAS1, ALAD, HFE, ALAS2, FTH1, FTL, CYP1A2, HPX, TF, DHX8, AVP, CYP2B6, TDO2, CAT, SULT2B1, SLC25A37, HAMP, SOD2, HJV,
NPRL3, ALB, CFAP20, ABCB10, TFR2, TST, SLC40A1, INTS8, FAH, PATZ1, INSC, EIF2AK1, CTRB1, CNDP2, GCOM1, PC, PRAMEF9, PPIG, PROC, SUCLA2, PUS1, CD79A, CYBRD1, TFRC, NOL9,
HMOX1, GRIP1, HP, ABCB4, HPR, VPS11, KIR2DL3, IFNE, EIF2S1, KYNU, ACOT1, KIR2DL1, ABCG2, CYP2E1, POMC, UGP2, GPX5, GPX4, NARS1, TMPRSS13, CHRD, IREB2, ABCB7, GPX1, ATP6AP1,
ASMT, SPTLC1, POR, DECR1, KRT84, CYP2A6, ALPG, CYP1A1, ALPP, ALPL, GSR, CKAP5, PTF1A, CDSN, CYP2A13, P4HTM, PEG3, GNRH1, SERPINA7, PRRC2A, GSTA3, GSTA2, GSTA4, TMBIM4, GSTA1,
FOXN1, DBI, DPAGT1, CP, STS, SEBOX, MAF, IMMT, MC1R, FANCM, BLM, UCP3, CFL1, SIRT3, TXNRD1, GSTT4, GSTT1, GNE, CS, NGB, EREG, GBE1, AKR1C2, MED28, JMJD6,
NFE2, GSTM1, NLE1, BTC, S100A6, MLN, IFNA1, EMP1, SHH, SLC10A1, APOC2, DNMT3B, EPO, ACTA1, CPN1, TYR, APCS, TNFRSF11A, RNASEH2A, HBG2, GAP43, CYB5A, CA8, GOT1
